# GOBP_NEGATIVE_REGULATION_OF_WOUND_HEALING

Organism: Mus musculus
Source: MSigDB 2026.2.Mm, GO biological process

negative regulation of wound healing

Members (71):
Abhd17a, Adamts18, Adtrp, Ajap1, Alox12, Alox5, Angpt1, Angpt2, Anxa2, Anxa5, Apoe, Apoh, C1qtnf1, Cask, Cd109, Cd9, Ceacam1, Clasp1, Clasp2, Cpb2, Crk, Eppk1, F11, F12, F2,
Fga, Fgb, Fgf2, Fgg, Fignl2, Gp1ba, Gp5, Hrg, Klkb1, Kng1, Kng2, Mmrn1, Muc16, Myoz1, Pdgfa, Pdgfb, Pdgfra, Phldb2, Plat, Plau, Plaur, Plg, Prkcd, Prkg1, Proc,
Psg23, Pten, Serpine1, Serpine2, Serpinf2, Sh2b3, Slc12a2, Smad3, Tafa5, Tfpi, Thbd, Thbs1, Tmprss6, Tmx1, Tnf, Tpsab1, Tspan8, Ubash3b, Vtn, Wfdc1, Wnt4

Exact source: GO:0061045
